microRNA set: 42253
Species: Homo sapiens
Database: miEAA, NPInter mature

microRNAs (6):
- hsa-miR-185-3p
- hsa-miR-204-3p
- hsa-miR-211-3p
- hsa-miR-384
- hsa-miR-138-2-3p
- hsa-miR-202-3p
